Transcription factor: MTF2 (metal response element binding transcription factor 2)
Species: Homo sapiens
Database: ChEA3 tissue library, other lower GI
Content: genes co-expressed with the factor in samples of this tissue

Co-expressed genes (300):
ZNF678, ZNF680, PHIP, EIF4E, CHML, DCP2, GEN1, PTBP2, G2E3, TRA2B, U2SURP, SP4, PHF6, MIS18BP1, ZNF148, MRE11, ATRX, ZFYVE16, SUV39H2, PPIP5K2, ZGRF1, RNF138, SMC6, CEP78, SCAF11,
TAS2R14, BCLAF1, TRIM13, SMARCAD1, RBM26, ZMYM1, CEP85L, RFX3, ZNF254, RIF1, REST, ZNF43, DNA2, MATR3, PTPN4, ZNF84, N4BP2L2, DZIP3, USP37, THOC2, CLHC1, ZNF721, TAS2R19, CASD1, ZNF354C,
FUBP1, ZNF644, ZNF92, FIGNL1, TUT4, UBA6, MIB1, CHD1, ZNF484, ZNF195, ZNF660, TIA1, IPO11, ALG10B, KIF20B, MRPL42, ZNF300, ZNF252P, ZNF493, SLC39A10, MPHOSPH9, PRPF40A, BRWD1, FANCL, ZNF441,
ZNF709, TBL1XR1, FASTKD2, ZNF780B, SLF1, CARF, TFAM, GPR137C, CNOT7, ZDHHC21, PTAR1, TMEM106B, HECTD2, ZNF107, APPL1, CTDSPL2, GPBP1, ICE2, CPSF6, FANCM, RPE, TAS2R20, TRNT1, ZNF85, PIBF1,
WDR36, THOC1, KRR1, ZNF292, MAP3K1, RFC3, XPO1, CEP290, NAA25, ZDHHC17, ZNF207, USP45, TAS2R31, ZNF594, RO60, FZD3, EFCAB7, ASF1A, DNM1L, DCAF16, LRRC40, ZNF736, ZBTB44, MTBP, PUS7L,
NEDD1, RBL1, ZDHHC15, ZNF37BP, ZNF180, ACVR2B, MLH3, SRSF10, TMEM168, ASB4, PCM1, FANCB, ZNF443, ZNF93, POLE2, DNAJB14, CPAP, CEP135, KIF21A, CCDC14, HFM1, TRIM23, ZMYM2, PMS1, ZNF638,
OTUD6B, ELMOD2, MRPS30, SENP6, EEF1AKMT2, ZBTB41, SESN3, PIAS2, RCHY1, NKTR, MTX3, TRIM33, AC073052.1, NHLRC2, FAM111B, EPM2AIP1, DCUN1D1, DNTTIP2, KLHL28, CCDC138, ZNF260, DHX36, TCERG1, FAM76B, ZBTB37,
ZFP1, TAS2R64P, ABCA11P, FGFR1OP2, ZNF33A, RC3H1, TOP2B, DCAF13, ZNF451, SPATA7, GPR180, RFTN2, ZNF711, ARL5B, SPATA6, ATF7IP, FBXO3, SP3, ZNF184, KIF14, ALG6, PDIK1L, CEP57, TAS2R15P, NAA15,
ZNF117, CRBN, CCNC, ING3, RBBP4, SPRED1, INTS6L, ZNF24, G3BP1, LNPEP, PCNX4, BRIP1, PDE7A, FAM117B, USP1, ZNF510, ZNF624, SIKE1, SMAD5, SPAST, XPO4, SNX13, ZNF181, TRDMT1, SFPQ,
SKIC3, BRWD3, PKN2, BIRC2, OSBPL8, ZNF732, AEBP2, HACE1, VMA21, USP33, SAMTOR, KNL1, ZNF334, ADAM22, C1GALT1P1, CBR4, ZNF81, ZNF420, ZNF708, N4BP2, MIER1, TOGARAM1, LIN9, MARCHF7, NFYB,
SLC25A36, C18orf54, OXR1, HLTF, FBXO22, ANGEL2, UBE3A, UGGT2, CCNT2, SLC25A40, ZNF627, ATG4C, DGKH, WDHD1, NAA16, GTPBP10, ZNF248, CENPI, GXYLT1, ZBED8, COMMD2, ZFP30, AGL, MMS22L, RBAK,
STAG2, RICTOR, DUS4L, RCBTB2, NUP35, ZNF112, BNIP3P26, SNX14, IFT80, GNPDA2, SMC5, TIGD7, ETAA1, LECT2, SREK1, NUDT21, POT1, ZNF100, KLHL7, TASOR, ATAD5, ZNF141, FNBP1L, KRABD5, SMC2
